GO term: maintenance of epithelial cell apical/basal polarity
Species: Drosophila melanogaster
Database: Gene Ontology annotations
Description: The maintenance of the apicobasal polarity of an epithelial cell.
Identifier: GO:0045199
Parent terms: is a maintenance of apical/basal cell polarity; is a establishment or maintenance of epithelial cell apical/basal polarity
Aspect: biological process
Evidence codes: IEP expression pattern; IMP mutant phenotype

Genes annotated directly (9):
- Egfr (Epidermal growth factor receptor): involved in, IMP PMID:37953688
- Exo84 (Exocyst 84): involved in, IMP PMID:17698923
- pnt (pointed): involved in, IMP PMID:37953688
- Rho1 (Rho1): involved in, IMP PMID:18585373
- Rok (Rho kinase): involved in, IMP PMID:37953688
- Shark (SH2 ankyrin repeat kinase): involved in, IEP PMID:7892198
- sqh (spaghetti squash): involved in, IMP PMID:37953688
- trol (terribly reduced optic lobes): involved in, IMP PMID:16943280
- Vps25 (Vacuolar protein sorting 25): involved in, IMP PMID:16256743; IMP PMID:16256745
